Disease: spermatogenic failure 42
Species: Danio rerio
Database: Alliance of Genome Resources disease annotations
Description: A spermatogenic failure characterized by multiple morphologic abnormalities of the flagella resulting in severly impaired sperm progressive motility and infertility that has material basis in homozygous or compound heterozygous mutation in the TTC29 gene on chromosome 4q31.22.
Identifier: DOID:0111923
Synonyms: SPGF42
Parent terms: is a autosomal recessive disease; is a spermatogenic failure
Evidence codes: IEA electronic annotation

Associated genes (1):
- ttc29 (tetratricopeptide repeat domain 29): implicated via orthology, IEA based on TTC29 (Hsa)
